Organism: Homo sapiens
Source: Harmonizome dataset GeneRIF Biological Term Annotations
Set type: biological term
Association: gene-biological term associations from literature-supported statements describing functions of genes
Measurement: association by literature curation

Genes (43):
- P2RY11 (purinergic receptor P2Y11)
- DPYD (dihydropyrimidine dehydrogenase)
- CAPN10 (calpain 10)
- DVL3 (dishevelled segment polarity protein 3)
- TPST1 (tyrosylprotein sulfotransferase 1)
- FN1 (fibronectin 1)
- CDT1 (chromatin licensing and DNA replication factor 1)
- FXYD5 (FXYD domain containing ion transport regulator 5)
- MLN (motilin)
- PYY (peptide YY)
- POU2F1 (POU class 2 homeobox 1)
- MLH1 (mutL homolog 1)
- MDK (midkine)
- GATA1 (GATA binding protein 1)
- IGAN1 (IgA nephropathy)
- HVCN1 (hydrogen voltage gated channel 1)
- G6PD (glucose-6-phosphate dehydrogenase)
- CCK (cholecystokinin)
- ITGB1 (integrin subunit beta 1)
- CFTR (CF transmembrane conductance regulator)
- BPIFA1 (BPI fold containing family A member 1)
- TERC (telomerase RNA component)
- VAMP3 (vesicle associated membrane protein 3)
- KCNMB1 (potassium calcium-activated channel subfamily M regulatory beta subunit 1)
- KCNMA1 (potassium calcium-activated channel subfamily M alpha 1)
- PPY (pancreatic polypeptide)
- ABCB1 (ATP binding cassette subfamily B member 1)
- PRMT2 (protein arginine methyltransferase 2)
- PRKCB (protein kinase C beta)
- ITGA5 (integrin subunit alpha 5)
- ALB (albumin)
- TPST2 (tyrosylprotein sulfotransferase 2)
- TXN (thioredoxin)
- TSC2 (TSC complex subunit 2)
- EP300 (EP300 lysine acetyltransferase)
- TSC1 (TSC complex subunit 1)
- HLA-E (major histocompatibility complex, class I, E)
- APP (amyloid beta precursor protein)
- SCNN1A (sodium channel epithelial 1 subunit alpha)
- HSPB1 (heat shock protein family B (small) member 1)
- MSH2 (mutS homolog 2)
- SLC26A4 (solute carrier family 26 member 4)
- IL1B (interleukin 1 beta)

Gene list: liquid
